Organism: Homo sapiens
Source: miEAA, miRPathDB GO Cellular component mature

microRNAs (5):
- hsa-miR-16-5p
- hsa-miR-3146
- hsa-miR-615-3p
- hsa-miR-744-5p
- hsa-miR-99a-5p

microRNA set: mitochondrial inner membrane
